Organism: Homo sapiens
Source: miEAA, miRBase Seed family mature

microRNAs (1):
- hsa-miR-29b-1-5p

microRNA set: CUGGUUU
